Organism: Homo sapiens
Source: Human Phenotype Ontology gene annotations

Genes with this phenotype in their diseases (1):
- GLYCTK (glycerate kinase): D-glyceric aciduria (OMIM:220120, 1/1)

Phenotype: Elevated circulating D-glyceric acid concentration
The concentration of D-gyceric acid in the blood circulation is above the upper limit of normal.
Identifier: HP:6000371
Parent terms: is a Abnormal circulating carboxylic acid concentration
